postsynaptic actin cytoskeleton organization
Homo sapiens, miEAA, miRPathDB GO Biological process mature

microRNAs (3):
- hsa-miR-326
- hsa-miR-33a-5p
- hsa-miR-423-5p
